Neurobehavioral Manifestations
Homo sapiens, DisGeNET, curated associations

UMLS: C0525041
Class: Sign or Symptom

Associated genes (12):
- CCK (cholecystokinin): score 0.30; CTD; 1 papers
- CHRNA7 (cholinergic receptor nicotinic alpha 7 subunit): score 0.30; CTD; 1 papers
- FKBP5 (FKBP prolyl isomerase 5): score 0.30; CTD; 1 papers
- NGF (nerve growth factor): score 0.30; CTD; 1 papers
- NOS1 (nitric oxide synthase 1): score 0.30; CTD; 1 papers
- SELP (selectin P): score 0.30; CTD; 1 papers
- NTN1 (netrin 1): score 0.30; CTD; 1 papers
- MAGI2 (membrane associated guanylate kinase, WW and PDZ domain containing 2): score 0.30; CTD; 1 papers
- UBE4B (ubiquitination factor E4B): score 0.30; CTD; 1 papers
- RAI1 (retinoic acid induced 1): score 0.30; CTD; 1 papers
- NMNAT1 (nicotinamide nucleotide adenylyltransferase 1): score 0.30; CTD; 1 papers
- MIR9-1 (microRNA 9-1): score 0.30; CTD; 1 papers
